Gene list: PKP3
Species: Homo sapiens
Database: Enrichr library BioPlex 2017
Set type: proteins that physically interact with the named protein or belong to its complex
Resource: http://bioplex.hms.harvard.edu/

Genes (27):
- FCF1 (FCF1 rRNA-processing protein)
- RHOBTB2 (Rho related BTB domain containing 2)
- SYT16 (synaptotagmin 16)
- OAZ3 (ornithine decarboxylase antizyme 3)
- CDK15 (cyclin dependent kinase 15)
- CFAP210 (cilia and flagella associated protein 210)
- IL31RA (interleukin 31 receptor A)
- MAS1 (MAS1 proto-oncogene, G protein-coupled receptor)
- RBM24 (RNA binding motif protein 24)
- SGO2 (shugoshin 2)
- PDE4DIP (phosphodiesterase 4D interacting protein)
- FOXP2 (forkhead box P2)
- MAPK9 (mitogen-activated protein kinase 9)
- CCDC51 (coiled-coil domain containing 51)
- CCNYL1 (cyclin Y like 1)
- GPBP1 (GC-rich promoter binding protein 1)
- ST6GALNAC3 (ST6 N-acetylgalactosaminide alpha-2,6-sialyltransferase 3)
- NSMAF (neutral sphingomyelinase activation associated factor)
- CCDC82 (coiled-coil domain containing 82)
- ELMOD1 (ELMO domain containing 1)
- CPLX3 (complexin 3)
- B3GALNT1 (beta-1,3-N-acetylgalactosaminyltransferase 1 (Globoside blood group))
- GDF5 (growth differentiation factor 5)
- SMARCD1 (SWI/SNF related BAF chromatin remodeling complex subunit D1)
- FBXL4 (F-box and leucine rich repeat protein 4)
- KIF3A (kinesin family member 3A)
- LACC1 (laccase domain multifunctional purine nucleosidase 1)
